MYLK2 (Homo sapiens): relations recorded in MSigDB transcription factor motif sets

MYLK2 has its expression controlled by GTF2A1; GTF2A2; MAZ; MEIS1; MYOD1; NF1; TCF3.